BHLHE23 (basic helix-loop-helix family member e23)
Homo sapiens, ChEA3 tissue library, urinary

Content: genes co-expressed with the factor in samples of this tissue

Co-expressed genes (300):
RPS2P46, HAND1, ENO1, IGKV1OR1-1, TBXT, PTF1A, RP11-452G18.2, DMRTA2, BARHL2, RP11-545G3.2, TPI1, MPP2, EPOP, MMD2, ALDOA, PCDH19, ZKSCAN8P2, PITX3, RP11-927P21.9, VSX2, CFC1, SPEM1, RPL8, SYT3, CDX2,
HTR6, DLX4, HMX3, CTD-2012J19.2, URAD, SPINK2, BRSK2, EEF2, RDM1, EIF4A3, JPH3, MIF, FTLP12, HDHD5, RPS2, RP11-536C10.19, NKX2-8, PGAM1, NT5C3B, JAKMIP1, RADX, SSMEM1, CCDC184, CENPU, NME4,
RPA1, XRCC6, RIMKLA, RIMS4, GBX1, ABT1, NT5C1A, SLIT2, CDC25A, GLA, PGBP, MID1, NCAPH, RNF40, ALKBH5, AGBL5, CBLN1, BCRP7, PGK1, RP11-659G9.1, CERS1, GATA4, EEF1A2, SNRPB, ICMT,
INTS14, DIRAS1, LBX1, ZNF689, TUBG1, GATA6, XXBAC-BPG248L24.12, ZNF768, DHFR, CDC6, RNASEH2A, NKX2-5, GPRASP2, TIMM17B, GRK6, LDHA, CDC23, RFC2, MRPL12, RP11-1252D15.1, CIB2, MRFAP1, SNRPA1, COPS3, TOP3A,
MSX2P1, ZNF503, CCT7, HDAC3, GLO1, MORF4L2, NRGN, SSRP1, RP11-494O16.3, RP11-251G23.2, BNIP3, DADB-110M10.7, XXBAC-BPG32J3.19, KLHDC3, CLPSL2, CFAP141, DPYSL5, FEN1, UBE2M, SNCB, USP39, MPI, MCM2, MAD2L2, HIRIP3,
EFTUD2, ALKBH1, LHX2, TUBB, NEUROG2, HOXD13, IL17F, REEP2, NCAPD2, ADCK2, RP11-848P1.7, OPRL1, FAM199X, RP11-404K5.1, OTOP1, DHRS13, NCAPD3, CKB, FEV, AC073476.1, TEX36, HELT, RAX, WBP11, MCM10,
HAPLN2, AC009133.22, BIRC5, NRN1, PPP4C, ABCF1, RAC3, BUB1, GS1-345D13.1, ENTREP3, BEX3, TMEM106C, PDXP, PXT1, SNAP47, UBE2S, NTMT2, FKBPL, XTBD1, HPCAL4, TMEM221, LY6G6D, BYSL, ASF1B, BARX1,
UTF1, SIX1, TPGS2, CENPQ, MYOD1, XXBAC-BPG32J3.22, RP3-336K20__B.2, TIGD3, ESS2, MIF4GD, RPL7AP33, DEAF1, CMTR1, PRC1, ACLY, HDDC3, FZD9, FNDC10, MTHFD1, STRAP, SLAIN1, MCM3, MLST8, DBIP2, LRRC46,
PYCR1, NCBP2L, TAF5, MC4R, PRPF19, UBE2O, CSTF3, IFNA22P, GEMIN4, AHRR, TK1, HSPA1A, RNF138, ALDH18A1, SLFN11, ABCE1, CIAO1, NUP205, PRMT5, FMC1-LUC7L2, CALM3, CDCA5, RPS2P55, TENM3, EDC3,
C1QL4, SRP68, DAXX, NAF1, CNNM3, CDT1, FAF1, C1QBP, PSMD10, DCTPP1, FOXM1, CCT3, RPS10, SPEM2, CDC34, C19orf81, ARID3B, MYBL2, NFKBIL1, U2AF2, PARP1, SNRNP200, CHAF1A, NKX3-2, B9D1,
DRG1, ALYREF, RRP7A, MTFP1, SMARCA5, PLS3, PCGF6, MRPS15P1, TMEM31, TRIP13, ASB12, ERAL1, WDR54, RPL27, POLDIP3, TIPIN, ARHGDIG, TMEM121, UNG, RPRD1A, ZNF511, MRPL10, SAE1, SYP, YME1L1,
ERH, RANBP1, RRM1, TARS2, NABP2, DDB1, CCDC140, ENHO, NME1, MRPL45, STIP1, MASTL, ALX4, CCDC92B, MCM7, IGF2BP1, DHX16, RP11-158C21.2, DARS2, GMNN, RPL23AP42, PRR14, ZNF775, C22orf46P, KHSRP
